# synaptic target recognition

Organism: Homo sapiens
Source: SynGO

Annotated genes (3):
- SEMA3A (semaphorin 3A): PMID 22179111 (intacttissue, confocal, patchclamp, knockout)
- PLXND1 (plexin D1): PMID 22179111 (intacttissue, confocal, patchclamp, knockout)
- YWHAZ (tyrosine 3-monooxygenase/tryptophan 5-monooxygenase activation protein zeta): PMID 22124272 (intacttissue, wffluo, generic, knockout, antibody)

GO term: GO:0008039
